# Siddiqi syndrome

Organism: Drosophila melanogaster
Source: Alliance of Genome Resources disease annotations
Evidence codes: IEA electronic annotation

A lipid storage disease that is characterized by global developmental delay, early-onset progressive sensorineural hearing impairment, regression of motor skills, dystonia, poor overall growth, and low body mass index and that has material basis in homozygous or compound heterozygous mutation in the FITM2 gene on chromosome 20q13.

Associated genes (1):
- Fitm (Fat storage inducing transmembrane protein): implicated, CEC (P{GD3580}unspecified) PMID:28067622; CEC (P{KK107999}unspecified) PMID:28067622 | implicated via orthology, IEA based on FITM2 (Hsa)

Identifier: DOID:0081273
Synonyms: deafness, dystonia, developmental delay, and poor growth; FITM2-RELATED CONDITION; SIDDIS
Parent terms: is a dystonia; is a Growth Disorders; is a Developmental Disabilities; is a Deafness; is a lipid storage disease
